NONHSAG017737
Homo sapiens, miEAA, NPInter precursor

microRNAs (2):
- hsa-mir-98
- hsa-mir-196a-2
